Organism: Canis lupus familiaris
Source: Gene Ontology annotations
Aspect: biological process
Evidence codes: IEA electronic annotation

Genes annotated directly (2):
- SLC25A42 (solute carrier family 25 member 42): involved in, IEA
- SLC25A17 (solute carrier family 25 member 17): involved in, IEA

GO term: coenzyme A transmembrane transport
The process in which coenzyme A is transported across a membrane. Coenzyme A, 3'-phosphoadenosine-(5')diphospho(4')pantatheine, is an acyl carrier in many acylation and acyl-transfer reactions in which the intermediate is a thiol ester.
Identifier: GO:0035349
Synonyms: coenzyme A membrane transport
Parent terms: is a coenzyme A transport; is a purine-containing compound transmembrane transport
Child terms with annotated genes: mitochondrial coenzyme A transmembrane transport (1)
